Organism: Candida parapsilosis CDC317
Source: Gene Ontology annotations
Aspect: biological process
Evidence codes: IEA electronic annotation

Genes annotated directly (1):
- CPAR2_403640 (uncharacterized protein): acts upstream of or within, IEA

GO term: asparagine transmembrane import into vacuole
The directed movement of asparagine into the vacuole across the vacuolar membrane.
Identifier: GO:1990591
Parent terms: is a amino acid transmembrane import into vacuole; is a asparagine transmembrane transport
